Relations of Homo sapiens NANP in curated interaction databases, through Pathway Commons

NANP interacts with ABAT (BioGRID) [PMID 35831314]; BAG3 (BioGRID) [PMID 23824909]; CLTA (BioGRID) [PMID 34079125]; ESD (BioGRID) [PMID 26344197]; HSPA1A (BioGRID) [PMID 32687490]; HSPA1B (BioGRID) [PMID 32687490]; HSPA7 (BioGRID) [PMID 32687490]; KIF23 (BioGRID) [PMID 31586073]; LDHB (BioGRID) [PMID 26344197]; MIF (BioGRID) [PMID 26344197]; MLH1 (IntAct/BioGRID) [PMID 26496610]; NAA40 (BioGRID) [PMID 33916271]; PCDHB15 (IntAct/BioGRID) [PMID 26496610]; PML (IntAct/BioGRID) [PMID 26496610]; PUDP (BioGRID) [PMID 26344197]; SHARPIN (BioGRID) [PMID 28775156]; TIGAR (BioGRID) [PMID 35831314]; VAPA (IntAct/BioGRID) [PMID 26496610].